# positive regulation of catabolic process

Organism: Saccharomyces cerevisiae S288C
Source: Gene Ontology annotations
Aspect: biological process
Evidence codes: IEA electronic annotation

Any process that activates or increases the frequency, rate or extent of the chemical reactions and pathways resulting in the breakdown of substances.

Genes annotated directly (1):
- TPA1 (oxidative DNA demethylase): involved in, IEA

Further genes annotated to more specific terms (119):
- ADR1 (DNA-binding transcription factor ADR1)
- AMA1 (Ama1p)
- ASC1 (40S ribosomal protein RACK1 ASC1)
- ATG11 (autophagy protein ATG11)
- ATG13 (serine/threonine protein kinase regulatory subunit ATG13)
- ATG17 (protein kinase regulatory subunit ATG17)
- ATG23 (Atg23p)
- CAF130 (CCR4-NOT core subunit CAF130)
- CAF40 (CCR4-NOT core subunit CAF40)
- CCL1 (TFIIH complex kinase subunit CCL1)
- CCR4 (CCR4-NOT core exoribonuclease subunit CCR4)
- CDC14 (phosphoprotein phosphatase CDC14)
- CDC20 (ubiquitin-protein transferase activating protein CDC20)
- CDC28 (cyclin-dependent serine/threonine-protein kinase CDC28)
- CDC36 (CCR4-NOT core subunit CDC36)
- CDC39 (CCR4-NOT core subunit CDC39)
- CDC55 (protein phosphatase 2A regulatory subunit CDC55)
- CDH1 (Cdh1p)
- CHO1 (CDP-diacylglycerol-serine O-phosphatidyltransferase)
- CLG1 (Clg1p)
- DAL81 (Dal81p)
- DBP2 (DEAD-box ATP-dependent RNA helicase DBP2)
- DCP1 (Dcp1p)
- DCP2 (decapping enzyme complex catalytic subunit)
- DCS1 (5'-(N(7)-methyl 5'-triphosphoguanosine)-(mRNA) diphosphatase)
- DCS2 (5'-(N(7)-methyl 5'-triphosphoguanosine)-(mRNA) diphosphatase)
- DEF1 (DNA damage-responsive RNA polymerase-degradation factor DEF1)
- DHH1 (DExD/H-box ATP-dependent RNA helicase DHH1)
- EAP1 (Eap1p)
- EDC1 (Edc1p)
- EDC2 (Edc2p)
- EDC3 (Edc3p)
- EPL1 (Epl1p)
- ESA1 (NuA4 histone acetyltransferase complex catalytic subunit ESA1)
- FAR11 (Far11p)
- FLO8 (pseudo)
- HEL2 (E3 ubiquitin-protein ligase HEL2)
- IML1 (GTPase-activating protein IML1)
- JSN1 (Jsn1p)
- KIN28 (TFIIH complex serine/threonine-protein kinase subunit KIN28)
- LSM1 (Lsm1p)
- LSM2 (Sm-like protein LSM2)
- LSM3 (U4/U6-U5 snRNP complex subunit LSM3)
- LSM4 (U6 snRNA complex subunit LSM4)
- LSM5 (RNA-binding protein LSM5)
- LSM6 (U4/U6-U5 snRNP complex subunit LSM6)
- LSM7 (Sm-like protein LSM7)
- MAC1 (Mac1p)
- MOT2 (CCR4-NOT core ubiquitin-protein ligase subunit MOT2)
- MPT5 (Mpt5p)
- MRN1 (Mrn1p)
- MSN1 (Msn1p)
- MSS11 (Mss11p)
- MTR4 (ATP-dependent RNA helicase MTR4)
- NGL1 (RNA exonuclease)
- NGL2 (RNA exonuclease)
- NGL3 (3'-5' poly(A) RNA exonuclease)
- NGR1 (Ngr1p)
- NOT3 (CCR4-NOT core subunit NOT3)
- NOT5 (CCR4-NOT core subunit NOT5)
- NPR2 (nitrogen permease regulating protein NPR2)
- NPR3 (Npr3p)
- OAF1 (oleate-activated transcription factor OAF1)
- PAN2 (poly(A)-specific ribonuclease)
- PAN3 (PAN-complex poly(A)-binding subunit PAN3)
- PAP2 (non-canonical poly(A) polymerase PAP2)
- PAT1 (deadenylation-dependent mRNA-decapping factor PAT1)
- PBS2 (mitogen-activated protein kinase kinase PBS2)
- PCL1 (Pcl1p)
- PDC2 (Pdc2p)
- PHO85 (cyclin-dependent serine/threonine-protein kinase PHO85)
- PHO92 (mRNA-binding phosphate metabolism regulator)
- PIK1 (1-phosphatidylinositol 4-kinase)
- PIP2 (oleate-activated transcription factor PIP2)
- POP2 (CCR4-NOT core DEDD family RNase subunit POP2)
- PPH21 (phosphoprotein phosphatase 2A catalytic subunit PPH21)
- PPH22 (phosphoprotein phosphatase 2A catalytic subunit PPH22)
- PTC2 (type 2C protein phosphatase PTC2)
- PTC3 (type 2C protein phosphatase PTC3)
- PUF2 (Puf2p)
- PUF3 (mRNA-binding protein PUF3)
- PUF4 (Puf4p)
- PUT3 (Put3p)
- RGD1 (GTPase-activating protein RGD1)
- RIM15 (protein kinase RIM15)
- RPB4 (DNA-directed RNA polymerase II subunit RPB4)
- RPB7 (DNA-directed RNA polymerase II subunit RPB7)
- RPD3 (histone deacetylase RPD3)
- RPN10 (proteasome regulatory particle base subunit RPN10)
- RPN11 (proteasome regulatory particle lid subunit RPN11)
- RPS28A (40S ribosomal protein eS28 RPS28A)
- RPS28B (40S ribosomal protein eS28 RPS28B)
- RPT1 (proteasome regulatory particle base subunit RPT1)
- RPT2 (proteasome regulatory particle base subunit RPT2)
- RRP43 (exosome non-catalytic core subunit RRP43)
- RRP46 (exosome non-catalytic core subunit RRP46)
- RRP6 (exosome nuclease subunit RRP6)
- RSP5 (NEDD4 family E3 ubiquitin-protein ligase)
- RTC1 (Rtc1p)
- RTS1 (protein phosphatase 2A regulatory subunit RTS1)
- SAN1 (ubiquitin-protein ligase SAN1)
- SNF1 (AMP-activated serine/threonine-protein kinase catalytic subunit SNF1)
- SPT5 (transcription elongation factor SPT5)
- SUP35 (translation termination factor GTPase eRF3)
- TPS2 (trehalose-phosphatase TPS2)
- TRF5 (non-canonical poly(A) polymerase TRF5)
- TRS33 (Trs33p)
- TYE7 (Tye7p)
- VPS51 (Vps51p)
- VPS52 (Vps52p)
- VTS1 (Vts1p)
- WHI3 (mRNA-binding protein WHI3)
- WHI4 (Whi4p)
- WHI5 (transcriptional repressor WHI5)
- XRN1 (chromatin-binding exonuclease XRN1)
- YET1 (Yet1p)
- YET2 (Yet2p)
- YET3 (Yet3p)
- YVH1 (tyrosine protein phosphatase YVH1)

Identifier: GO:0009896
Synonyms: positive regulation of breakdown; positive regulation of catabolism; positive regulation of degradation; up regulation of catabolic process; up-regulation of catabolic process; upregulation of catabolic process
Parent terms: is a positive regulation of metabolic process; is a regulation of catabolic process
Regulates: positively regulates catabolic process
Child terms with annotated genes: positive regulation of autophagy (37); positive regulation of nucleotide catabolic process (1); positive regulation of protein catabolic process (13); positive regulation of glycogen catabolic process (1); RNA destabilization (55); positive regulation of lipid catabolic process (4); positive regulation of mRNA catabolic process (59); positive regulation of trehalose catabolic process (1); positive regulation of urea catabolic process (1); positive regulation of GABA catabolic process (1); positive regulation of starch catabolic process (3); positive regulation of L-proline catabolic process (1); positive regulation of glycolytic fermentation to ethanol (1)
